UGT1A6 (Homo sapiens): relations recorded in curated interaction databases

UGT1A6 interacts with CYP3A4 (BioGRID) [PMID 15486048]; UGT1A1 (IntAct) [PMID 20610558]; UGT1A10 (IntAct) [PMID 20610558]; UGT1A3 (IntAct) [PMID 20610558]; UGT1A4 (IntAct) [PMID 20610558]; UGT1A7 (IntAct) [PMID 20610558]; UGT1A8 (IntAct) [PMID 20610558]; UGT1A9 (IntAct) [PMID 20610558].